Set: PMC2518463__F2
Species: Homo sapiens
Database: Harmonizome dataset PFOCR Pathway Figure Associations 2024
Description: Binding of specific signalling proteins to phosphorylated tyrosine residues on KIT following receptor activation and the subsequent signalling events leading to mast cell responses (Pathway Figure Optical Character Recognition, )
Study: PMC2518463
Link: https://pfocr.wikipathways.org/figures/PMC2518463__F2.html
Set type: pathway
Association: protein-pathway associations extracted from figures in published literature
Measurement: association by literature curation

Genes (9):
BTK, CRK, FYN, GRB2, JAK2, KIT, LYN, STAT1, STAT3
